protein kinase A catalytic subunit binding
Homo sapiens, miEAA, miRPathDB GO Molecular function mature

microRNAs (5):
hsa-miR-155-5p, hsa-miR-199a-5p, hsa-miR-1180-3p, hsa-miR-1246, hsa-miR-140-5p
